# iron-sulfur cluster binding

Organism: Candida tropicalis MYA-3404
Source: Gene Ontology annotations
Aspect: molecular function
Evidence codes: IEA electronic annotation

Binding to an iron-sulfur cluster, a combination of iron and sulfur atoms.

Genes annotated directly: enables, IEA (17):
- CTRG_03245 (uncharacterized protein)
- CTRG_01129 (uncharacterized protein)
- SDH2 (succinate dehydrogenase iron-sulfur protein subunit)
- ISA2 (Isa2p)
- RLI1 (Fe-S cluster-binding ribosome biosynthesis protein)
- ELP3 (Elongator subunit)
- YAH1 (adrenodoxin)
- CTRG_01493 (assimilatory sulfite reductase (NADPH) hemoprotein subunit)
- GLT1 (glutamate synthase (NADH))
- CTRG_05312 (putative electron-transferring-flavoprotein dehydrogenase)
- ISA1 (Fe-binding Fe/S cluster assembly protein)
- CTRG_02663 (uncharacterized protein)
- CTRG_02817 (putative tRNA 4-demethylwyosine synthase)
- ISU1 (iron-binding protein)
- BIO2 (biotin synthase)
- LAB5 (putative lipoate synthase)
- CTRG_05824 (uncharacterized protein)

Further genes annotated to more specific terms (9):
NTG1, CTRG_00011, LYS4, ACO1, LEU1, FESUR1, ACO2, RIP1, NDH51

Identifier: GO:0051536
Synonyms: Fe/S binding; iron sulfur cluster binding; iron sulphur cluster binding; iron-sulphur cluster binding
Parent terms: is a metal cluster binding
Child terms with annotated genes: 2 iron, 2 sulfur cluster binding (4); 4 iron, 4 sulfur cluster binding (9)
